Organism: Xenopus tropicalis
Source: Gene Ontology annotations
Aspect: molecular function
Evidence codes: IBA biological aspect of ancestor; IEA electronic annotation; ISS sequence or structural similarity

Genes annotated directly (3):
- prdm12 (PR domain containing 12): enables, IEA
- spty2d1 (SPT2 chromatin protein domain containing 1): enables, ISS
- tmod4 (tropomodulin 4): enables, IBA

Further genes annotated to more specific terms (1):
nap1l1

GO term: histone chaperone activity
Binding to and carrying a histone or a histone complex to unload or deposit it as a nucleosome. The histone can be newly synthesized or result from nucleosome disassembly (either spontaneously, or by a histone chaperone).
Identifier: GO:0140713
Synonyms: histone carrier activity
Parent terms: is a protein carrier activity
Child terms with annotated genes: H2A-H2B histone complex chaperone activity (1)
